Organism: Homo sapiens
Source: GTRD 20.06 (part 8 of 12)
Method: at least one ChIP-seq meta-cluster of the factor in the promoter, -1000 to +100 bp from the transcription start site

Bound genes, continued:
HEXA-AS1 HEXB HEXD HEXIM1 HEXIM2 HEXIM2-AS2 HEY1 HEY2 HEY2-AS1 HEYL HFE HFM1 HGD HGF HGFAC HGH1 HGS HGSNAT HHAT HHATL HHATL-AS1 HHEX HHIP HHIP-AS1 HHIPL2
HHLA2 HIBADH HIBCH HIC1 HIC2 HID1 HID1-AS1 HIF1A HIF1A-AS3 HIF1AN HIF1AP1 HIF3A HIGD1A HIGD1AP13 HIGD1AP8 HIGD1B HIGD1C HIGD2A HIGD2B HIKESHI HILPDA HILPDA-AS1 HINFP HINT1 HINT2
HINT3 HIP1 HIP1R HIPK1 HIPK1-AS1 HIPK2 HIPK3 HIRA HIRIP3 HISLA HIST1H3B HIST1H3C HIST2H2AA3 HIST2H2AA4 HIVEP1 HIVEP2 HIVEP3 HJURP HJV HK1 HK2 HK2-DT HK3 HKDC1 HLA-A
HLA-B HLA-C HLA-DMA HLA-DMB HLA-DOA HLA-DPA1 HLA-DPB1 HLA-DQB2 HLA-DRB5 HLA-DRB6 HLA-E HLA-F HLA-F-AS1 HLA-H HLA-K HLA-L HLA-V HLCS HLCS-AS1 HLF HLTF HLTF-AS1 HLX HLX-AS1 HM13
HM13-AS1 HM13-IT1 HMBOX1 HMBS HMCES HMCN1 HMCN2 HMG20A HMG20B HMGA1 HMGA2 HMGA2-AS1 HMGB1 HMGB1P11 HMGB1P19 HMGB1P35 HMGB1P44 HMGB1P46 HMGB1P50 HMGB2 HMGB3 HMGB3P18 HMGB3P22 HMGB3P29 HMGB3P4
HMGB3P6 HMGCL HMGCLL1 HMGCR HMGCS1 HMGCS2 HMGN1 HMGN1P12 HMGN1P15 HMGN1P19 HMGN1P32 HMGN1P33 HMGN1P5 HMGN1P8 HMGN1P9 HMGN2 HMGN2P22 HMGN3 HMGN4 HMGN5 HMGXB3 HMGXB4 HMHB1 HMMR HMOX1
HMOX2 HMSD HMX1 HMX2 HMX3 HNF1A HNF1A-AS1 HNF1B HNF4A HNF4A-AS1 HNF4G HNMT HNRNPA0 HNRNPA1 HNRNPA1L3 HNRNPA1P49 HNRNPA1P6 HNRNPA2B1 HNRNPA3 HNRNPA3P12 HNRNPA3P16 HNRNPA3P8 HNRNPAB HNRNPC HNRNPCP9
HNRNPD HNRNPDL HNRNPF HNRNPH1 HNRNPH2 HNRNPH3 HNRNPK HNRNPKP3 HNRNPL HNRNPLL HNRNPM HNRNPR HNRNPU HNRNPUL1 HNRNPUL2 HNRNPUL2-BSCL2 HOATZ HOGA1 HOMER1 HOMER2 HOMER3 HOMEZ HOOK1 HOOK2 HOOK3
HOPX HORMAD1 HORMAD2 HORMAD2-AS1 HOTAIR HOTAIRM1 HOXA-AS3 HOXA1 HOXA10 HOXA10-AS HOXA10-HOXA9 HOXA11 HOXA11-AS HOXA13 HOXA2 HOXA3 HOXA4 HOXA5 HOXA6 HOXA7 HOXA9 HOXB-AS1 HOXB-AS3 HOXB1 HOXB13
HOXB2 HOXB3 HOXB4 HOXB5 HOXB6 HOXB7 HOXB8 HOXB9 HOXC-AS1 HOXC-AS2 HOXC10 HOXC12 HOXC13 HOXC13-AS HOXC4 HOXC5 HOXC6 HOXC8 HOXC9 HOXD1 HOXD10 HOXD11 HOXD12 HOXD13 HOXD3
HOXD4 HOXD8 HOXD9 HP1BP3 HPCA HPCAL1 HPCAL4 HPD HPDL HPF1 HPGD HPGDS HPN HPN-AS1 HPRT1 HPS1 HPS3 HPS4 HPS5 HPS6 HPSE HPSE2 HPX HR HRAS
HRC HRCT1 HRGP1 HRH1 HRH2 HRH3 HRH4 HRK HROB HS1BP3 HS1BP3-IT1 HS2ST1 HS3ST1 HS3ST2 HS3ST3A1 HS3ST3B1 HS3ST4 HS3ST5 HS3ST6 HS6ST1 HS6ST3 hsa-mir-423 HSBP1 HSBP1L1 HSCB
HSD11B1 HSD11B1-AS1 HSD11B1L HSD11B2 HSD17B1 HSD17B1-AS1 HSD17B10 HSD17B11 HSD17B12 HSD17B14 HSD17B2 HSD17B3 HSD17B3-AS1 HSD17B4 HSD17B6 HSD17B7 HSD17B7P2 HSD17B8 HSD3B1 HSD3B7 HSD52 HSDL1 HSDL2 HSF1 HSF2
HSF2BP HSF4 HSF5 HSH2D HSP90AA1 HSP90AB1 HSP90B1 HSP90B2P HSPA12A HSPA12A-AS1 HSPA12B HSPA13 HSPA14 HSPA1A HSPA1B HSPA1L HSPA2 HSPA2-AS1 HSPA4 HSPA4L HSPA5 HSPA5-DT HSPA5P1 HSPA6 HSPA7
HSPA8 HSPA9 HSPB1 HSPB2-C11orf52 HSPB6 HSPB7 HSPB8 HSPB9 HSPBAP1 HSPBAP1P1 HSPBP1 HSPD1 HSPD1P12 HSPD1P5 HSPE1 HSPE1-MOB4 HSPE1P22 HSPE1P27 HSPG2 HSPH1 HTATIP2 HTATSF1 HTD2 HTR1A HTR1B
HTR1E HTR2A HTR2A-AS1 HTR2B HTR3A HTR3B HTR3C HTR3D HTR3E HTR4 HTR5A HTR5BP HTR6 HTR7 HTR7P1 HTRA1 HTRA2 HTRA3 HTRA4 HTT HTT-AS HUNK HUS1 HUS1B HUWE1
HVCN1 HYAL1 HYAL2 HYAL3 HYAL4 HYCC1 HYCC2 HYDIN HYI HYI-AS1 HYKK HYLS1 HYMAI HYOU1 HYPK IAH1 IARS1 IARS2 IARS2P1 IBA57 IBA57-DT IBTK ICA1 ICA1L ICAM1
ICAM2 ICAM3 ICAM4 ICAM4-AS1 ICAM5 ICE1 ICE2 ICMT ICMT-DT ICOS ID1 ID2 ID2-AS1 ID3 ID4 IDE IDH1 IDH1-AS1 IDH2 IDH3A IDH3B IDH3G IDI1 IDI2 IDI2-AS1
IDNK IDO1 IDS IDUA IER2 IER3 IER3IP1 IER5 IER5L IFFO1 IFFO2 IFI16 IFI27 IFI27L1 IFI27L2 IFI30 IFI35 IFI44 IFI44L IFI6 IFIH1 IFIT1 IFIT2 IFIT3 IFIT5
IFITM1 IFITM10 IFITM2 IFITM3 IFITM3P2 IFITM5 IFITM9P IFNA2 IFNA6 IFNAR1 IFNAR2 IFNAR2-IL10RB IFNB1 IFNG-AS1 IFNGR1 IFNGR2 IFNL2 IFNL4 IFNL4P1 IFNLR1 IFNWP18 IFNWP19 IFRD1 IFRD2 IFT122
IFT140 IFT172 IFT20 IFT22 IFT25 IFT27 IFT38 IFT43 IFT46 IFT52 IFT54 IFT56 IFT57 IFT70A IFT70B IFT74 IFT74-AS1 IFT80 IFT81 IFT88 IFTAP IGBP1 IGBP1C IGDCC3 IGDCC4
IGF1 IGF1R IGF2 IGF2-AS IGF2BP1 IGF2BP2 IGF2BP2-AS1 IGF2BP3 IGF2R IGFALS IGFBP1 IGFBP2 IGFBP3 IGFBP4 IGFBP5 IGFBP6 IGFBP7 IGFBP7-AS1 IGFBPL1 IGFL1 IGFL2 IGFL3 IGFL4 IGFLR1 IGFN1
IGHA2 IGHD IGHD1-1 IGHD1-14 IGHD1-20 IGHD1-26 IGHD1-7 IGHD2-15 IGHD2-2 IGHD3-10 IGHD3-16 IGHD3-3 IGHD3-9 IGHD4-11 IGHD4-17 IGHD4-4 IGHD6-13 IGHD6-19 IGHD6-25 IGHD6-6 IGHD7-27 IGHEP1 IGHG1 IGHG3 IGHJ1
IGHJ1P IGHJ2 IGHJ2P IGHJ3 IGHJ3P IGHJ4 IGHJ5 IGHJ6 IGHM IGHMBP2 IGHV1-18 IGHV1-2 IGHV1-24 IGHV1-3 IGHV1-46 IGHV1-67 IGHV2-26 IGHV3-22 IGHV3-23 IGHV3-25 IGHV3-29 IGHV3-32 IGHV3-36 IGHV3-37 IGHV3-50
IGHV3-52 IGHV3-54 IGHV3-57 IGHV3-6 IGHV3-63 IGHV3-64 IGHV3-7 IGHV3-71 IGHV3-75 IGHV4-28 IGHV4-30-2 IGHV4-34 IGHV4-39 IGHV4-59 IGHV5-78 IGHV6-1 IGHV7-27 IGHV7-34-1 IGHV7-56 IGHV7-81 IGHVII-30-1 IGHVII-44-2 IGHVII-53-1 IGHVII-60-1 IGHVII-65-1
IGHVIII-47-1 IGIP IGKC IGKV1D-43 IGKV1D-8 IGKV2-30 IGKV2D-30 IGKV2D-40 IGKV6D-41 IGLC1 IGLC4 IGLC5 IGLC6 IGLC7 IGLJ4 IGLJ5 IGLJ7 IGLJCOR18 IGLL1 IGLL5 IGLON5 IGLV1-36 IGLV1-40 IGLV1-41 IGLV1-44
IGLV1-47 IGLV1-51 IGLV11-55 IGLV2-11 IGLV2-18 IGLV2-23 IGLV2-28 IGLV2-8 IGLV3-12 IGLV3-15 IGLV3-19 IGLV3-21 IGLV3-22 IGLV3-25 IGLV3-32 IGLV3-6 IGLV3-7 IGLV3-9 IGLV4-60 IGLV4-69 IGLV5-37 IGLV5-45 IGLV6-57 IGLV7-43 IGLV7-46
IGLV9-49 IGLVI-68 IGLVV-58 IGLVV-66 IGLVVII-41-1 IGSF10 IGSF11 IGSF11-AS1 IGSF22 IGSF23 IGSF3 IGSF8 IGSF9 IGSF9B IHH IHO1 IK IKBIP IKBKB IKBKB-DT IKBKE IKBKG IKBKGP1 IKZF1 IKZF2
IKZF3 IKZF4 IKZF5 IL10 IL10RA IL10RB IL11 IL11RA IL12A IL12A-AS1 IL12B IL12RB1 IL12RB2 IL13 IL13RA1 IL15 IL15RA IL16 IL17B IL17C IL17D IL17RA IL17RB IL17RC IL17RD
IL17RE IL17REL IL18 IL18BP IL18R1 IL18RAP IL19 IL1B IL1R1 IL1R2 IL1RAP IL1RAPL2 IL1RN IL2 IL20 IL20RA IL20RB IL21R IL22RA1 IL22RA2 IL23A IL24 IL26 IL27 IL27RA
IL2RA IL2RB IL2RG IL32 IL33R IL34 IL36B IL36R IL36RN IL3RA IL40 IL4I1 IL4R IL5 IL5RA IL6 IL6-AS1 IL6R IL6R-AS1 IL6RP1 IL6ST IL6ST-DT IL7 IL7R IL9
IL9R IL9RP2 IL9RP5 ILDR1 ILDR2 ILF2 ILF3 ILF3-DT ILK ILKAP ILRUN ILRUN-AS1 IMMP1L IMMP2L IMMT IMP3 IMP3P2 IMP4 IMPA1 IMPA2 IMPACT IMPDH1 IMPDH1P10 IMPDH2 IMPG1
INA INAFM1 INAFM2 INAVA INCA1 INCENP INF2 ING1 ING2 ING2-DT ING3 ING4 ING5 INGX INHA INHBA INHBB INHBE INIP INKA1 INKA2 INKA2-AS1 INO80 INO80B INO80B-WBP1
INO80C INO80D INO80E INPP1 INPP4A INPP4B INPP5A INPP5B INPP5D INPP5E INPP5F INPP5J INPP5K INPPL1 INS INS-IGF2 INSC INSIG1 INSIG1-DT INSIG2 INSL3 INSL6 INSM1 INSM2 INSR
INSRR INSYN1 INSYN2A INSYN2B INTS1 INTS10 INTS11 INTS12 INTS13 INTS14 INTS15 INTS2 INTS3 INTS4 INTS4P1 INTS4P2 INTS5 INTS6 INTS6-AS1 INTS6L INTS6L-AS1 INTS6P1 INTS7 INTS8 INTS9
INTU INVS IP6K1 IP6K2 IP6K3 IPCEF1 IPMK IPO11 IPO13 IPO4 IPO5 IPO7 IPO8 IPO8P1 IPO9 IPO9-AS1 IPPK IQANK1 IQCB1 IQCC IQCE IQCF3 IQCF4P IQCF5 IQCH
IQCH-AS1 IQCK IQCK-AS1 IQCN IQGAP1 IQGAP2 IQGAP2-AS1 IQGAP3 IQSEC1 IQSEC2 IQSEC3 IQSEC3-AS3 IQSEC3P2 IQSEC3P3 IQUB IRAG1 IRAG1-AS1 IRAG2 IRAK1 IRAK1BP1 IRAK2 IRAK3 IRAK4 IREB2 IRF1
IRF2 IRF2-DT IRF2BP1 IRF2BP2 IRF2BPL IRF3 IRF4 IRF5 IRF6 IRF7 IRF8 IRF9 IRGM IRGQ IRS1 IRS2 IRS4 IRX1 IRX2 IRX3 IRX4 IRX4-DT IRX5 IRX6 ISCA1
ISCA2 ISCU ISG15 ISG20 ISG20L2 ISL1 ISL1-DT ISL2 ISLR ISLR2 ISLR2-AS1 ISM1 ISM2 ISOC1 ISOC2 IST1 ISX ISY1 ISY1-RAB43 ISYNA1 ISYNA1P1 ITCH ITFG1 ITFG2 ITFG2-AS1
ITGA1 ITGA10 ITGA11 ITGA2 ITGA2-AS1 ITGA2B ITGA3 ITGA4 ITGA5 ITGA6 ITGA7 ITGA8 ITGA9 ITGA9-AS1 ITGAD ITGAE ITGAL ITGAM ITGAV ITGAX ITGB1 ITGB1-DT ITGB1BP1 ITGB1BP2 ITGB2
ITGB2-AS1 ITGB3 ITGB3BP ITGB4 ITGB5 ITGB6 ITGB7 ITGB8 ITGB8-AS1 ITGBL1 ITIH1 ITIH2 ITIH3 ITIH4 ITIH4-AS1 ITIH5 ITIH6 ITK ITLN1 ITLN2 ITM2A ITM2B ITM2BP1 ITM2C ITPA
ITPK1 ITPK1-AS1 ITPKA ITPKB ITPKB-IT1 ITPKC ITPR1 ITPR1-DT ITPR2 ITPR3 ITPRID1 ITPRID2 ITPRIP ITPRIPL1 ITPRIPL2 ITSN1 ITSN2 IVD IVL IVNS1ABP IWS1 IZUMO1 IZUMO2 IZUMO4 JADE1
JADE2 JADE3 JAG1 JAG2 JAGN1 JAK1 JAK2 JAK3 JAKMIP1 JAKMIP1-DT JAKMIP2 JAKMIP2-AS1 JAKMIP3 JAM2 JAM3 JAML JARID2 JARID2-AS1 JAZF1 JCAD JDP2 JHY JKAMP JMJD1C JMJD1C-AS1
JMJD4 JMJD4P1 JMJD6 JMJD7 JMJD7-PLA2G4B JMJD8 JMY JOSD1 JOSD2 JPH1 JPH2 JPH3 JPH4 JPT1 JPT2 JPX JRK JRKL JSRP1 JTB JTB-DT JUN JUNB JUND JUP
KALRN KANK1 KANK1-AS1 KANK2 KANK3 KANK4 KANSL1 KANSL1-AS1 KANSL1L KANSL2 KANSL3 KANTR KARS1 KARS1P2 KASH5 KAT14 KAT2A KAT2B KAT5 KAT6A KAT6B KAT7 KAT8 KATNA1 KATNAL1
KATNAL2 KATNB1 KATNBL1 KATNBL1P1 KATNBL1P5 KATNIP KAZALD1 KAZALD1-DT KAZN KBTBD11 KBTBD11-AS1 KBTBD11-OT1 KBTBD12 KBTBD13 KBTBD2 KBTBD3 KBTBD4 KBTBD6 KBTBD6-DT KBTBD7 KBTBD8 KCMF1 KCNA1 KCNA10 KCNA2
KCNA3 KCNA4 KCNA5 KCNA6 KCNA6-AS1 KCNA7 KCNAB1 KCNAB2 KCNAB3 KCNB1 KCNB2 KCNC1 KCNC2 KCNC3 KCNC4 KCNC4-DT KCND1 KCND2 KCND3 KCND3-AS1 KCND3-IT1 KCNE1 KCNE3 KCNE4 KCNE5
KCNF1 KCNG1 KCNG2 KCNG3 KCNG4 KCNH1 KCNH2 KCNH3 KCNH4 KCNH5 KCNH6 KCNH7 KCNH8 KCNIP1 KCNIP1-AS1 KCNIP1-OT1 KCNIP2 KCNIP2-AS1 KCNIP3 KCNIP4 KCNJ1 KCNJ10 KCNJ11 KCNJ12 KCNJ14
KCNJ15 KCNJ16 KCNJ2 KCNJ2-AS1 KCNJ3 KCNJ4 KCNJ5 KCNJ5-AS1 KCNJ6 KCNJ8 KCNJ9 KCNK1 KCNK10 KCNK12 KCNK13 KCNK15 KCNK16 KCNK17 KCNK18 KCNK2 KCNK3 KCNK4 KCNK4-CATSPERZ KCNK5 KCNK6
KCNK7 KCNK9 KCNMA1 KCNMB2 KCNMB3 KCNMB4 KCNN1 KCNN2 KCNN3 KCNN4 KCNQ1 KCNQ1-AS1 KCNQ1DN KCNQ1OT1 KCNQ2 KCNQ3 KCNQ4 KCNQ5 KCNS1 KCNS2 KCNS3 KCNT1 KCNT2 KCNU1 KCNV1
KCP KCTD1 KCTD10 KCTD11 KCTD12 KCTD13 KCTD14 KCTD15 KCTD16 KCTD17 KCTD18 KCTD19 KCTD2 KCTD20 KCTD21 KCTD21-AS1 KCTD3 KCTD4 KCTD5 KCTD6 KCTD7 KCTD8 KCTD9 KDELR1 KDELR2
KDELR3 KDF1 KDM1A KDM1B KDM2A KDM2B KDM3A KDM3B KDM4A KDM4B KDM4C KDM4D KDM5A KDM5B KDM5C KDM5D KDM6A KDM6B KDM7A KDM7A-DT KDM8 KDR KDSR KDSR-DT KEAP1
KEL KF456478.1 KGD4 KHDC1 KHDC1-AS1 KHDC3L KHDC4 KHDRBS1 KHDRBS2 KHDRBS3 KHK KHNYN KHSRP KHSRPP1 KIAA0040 KIAA0087 KIAA0232 KIAA0319 KIAA0319L KIAA0408 KIAA0513 KIAA0586 KIAA0753 KIAA0825 KIAA0930
KIAA1143 KIAA1191 KIAA1191P1 KIAA1191P2 KIAA1210 KIAA1217 KIAA1328 KIAA1328P1 KIAA1549 KIAA1549L KIAA1586 KIAA1614 KIAA1614-AS1 KIAA1671 KIAA1671-AS1 KIAA1755 KIAA1958 KIAA2012 KIAA2013 KIAA2013P1 KICS2 KIDINS220 KIF11 KIF12 KIF13A
KIF13B KIF14 KIF15 KIF16B KIF17 KIF18A KIF18B KIF19 KIF1A KIF1B KIF1C KIF20A KIF20B KIF21A KIF21B KIF22 KIF23 KIF23-AS1 KIF25 KIF26A KIF26B KIF26B-AS1 KIF27 KIF2A KIF2B
KIF2C KIF3A KIF3B KIF3C KIF4A KIF4B KIF5A KIF5B KIF5C KIF6 KIF7 KIF9 KIFAP3 KIFBP KIFC1 KIFC2 KIFC3 KILH KIN KIR2DL4 KIR2DP1 KIR2DS4 KIR3DL1 KIR3DL3 KIR3DP1
KIR3DX1 KIRREL1 KIRREL2 KIRREL3 KIRREL3-AS3 KISS1 KISS1R KIT KITLG KIZ KL KLC1 KLC2 KLC3 KLC4 KLF10 KLF11 KLF13 KLF14 KLF15 KLF16 KLF17 KLF17P2 KLF2 KLF2-DT
KLF2P2 KLF2P4 KLF3 KLF4 KLF5 KLF6 KLF7 KLF8 KLHDC1 KLHDC10 KLHDC2 KLHDC3 KLHDC4 KLHDC7A KLHDC7B KLHDC8A KLHDC8B KLHDC9 KLHL10 KLHL11 KLHL12 KLHL13 KLHL14 KLHL17 KLHL18
KLHL2 KLHL20 KLHL21 KLHL22 KLHL24 KLHL25 KLHL25P1 KLHL26 KLHL27 KLHL28 KLHL29 KLHL3 KLHL30 KLHL31 KLHL32 KLHL33 KLHL34 KLHL35 KLHL36 KLHL4 KLHL40 KLHL41 KLHL42 KLHL5 KLHL6
KLHL6-AS1 KLHL7 KLHL8 KLHL9 KLK1 KLK10 KLK11 KLK12 KLK13 KLK14 KLK15 KLK2 KLK3 KLK4 KLK5 KLK6 KLK7 KLK8 KLK9 KLKB1 KLKP1 KLLN KLRC1 KLRC2 KLRC3
KLRD1 KLRF2 KLRG1 KLRG2 KLRK1 KMO KMT2A KMT2B KMT2C KMT2D KMT2E KMT5A KMT5AP2 KMT5AP3 KMT5B KMT5C KNCN KNDC1 KNL1 KNOP1 KNSTRN KNTC1 KPLCE KPNA1 KPNA2
KPNA2P1 KPNA3 KPNA4 KPNA4P1 KPNA5 KPNA6 KPNA7 KPNB1 KPNB1-DT KPNB1P1 KPRP KPTN KRABD1 KRABD2 KRABD3 KRABD4 KRABD5 KRAS KRCC1 KREMEN1 KREMEN2 KRI1 KRIT1 KRR1 KRT10
KRT10-AS1 KRT12 KRT13 KRT15 KRT16 KRT17 KRT17P3 KRT17P6 KRT18 KRT18P1 KRT18P14 KRT18P16 KRT18P17 KRT18P18 KRT18P2 KRT18P20 KRT18P21 KRT18P23 KRT18P24 KRT18P26 KRT18P27 KRT18P28 KRT18P29 KRT18P32 KRT18P34
KRT18P35 KRT18P37 KRT18P39 KRT18P42 KRT18P48 KRT18P49 KRT18P5 KRT18P53 KRT18P54 KRT18P55 KRT18P56 KRT18P57 KRT18P58 KRT18P60 KRT18P61 KRT18P62 KRT18P65 KRT18P66 KRT18P67 KRT18P7 KRT18P9 KRT19 KRT19P1 KRT19P2 KRT19P3
KRT2 KRT222 KRT23 KRT24 KRT25 KRT3 KRT31 KRT36 KRT39 KRT4 KRT41P KRT42P KRT5 KRT6B KRT7 KRT73 KRT73-AS1 KRT76 KRT77 KRT78 KRT79 KRT8 KRT80 KRT81 KRT83
KRT84 KRT85 KRT86 KRT87P KRT89P KRT8P11 KRT8P12 KRT8P14 KRT8P15 KRT8P18 KRT8P19 KRT8P22 KRT8P32 KRT8P33 KRT8P36 KRT8P37 KRT8P38 KRT8P44 KRT8P45 KRT8P5 KRT8P7 KRT8P9 KRT9 KRTAP1-3 KRTAP10-1
KRTAP10-10 KRTAP10-12 KRTAP10-2 KRTAP10-4 KRTAP10-5 KRTAP10-6 KRTAP10-7 KRTAP10-8 KRTAP10-9 KRTAP12-3 KRTAP12-5P KRTAP13-1 KRTAP13-2 KRTAP16-1 KRTAP17-1 KRTAP19-1 KRTAP19-3 KRTAP19-5 KRTAP2-3 KRTAP2-4 KRTAP2-5P KRTAP20-2 KRTAP20-3 KRTAP20-4 KRTAP24-1
KRTAP3-1 KRTAP3-3 KRTAP4-12 KRTAP4-3 KRTAP4-4 KRTAP4-8 KRTAP5-10 KRTAP5-11 KRTAP5-14P KRTAP5-5 KRTAP5-6 KRTAP5-AS1 KRTAP9-1 KRTAP9-6 KRTAP9-8 KRTCAP2 KRTCAP3 KRTDAP KSR1 KSR2 KTI12 KTN1 KTN1-AS1 KU-MEL-3 KXD1
KY KYAT1 KYAT3 L1CAM L2HGDH L34079.2 L34079.3 L3HYPDH L3MBTL1 L3MBTL2 L3MBTL3 L3MBTL4 LACC1 LACTB LACTB2 LACTB2-AS1 LACTBL1 LAD1 LAG3 LAGE3 LAIR1 LAIR2 LAMA1 LAMA2 LAMA3
LAMA4 LAMA5 LAMA5-AS1 LAMB1 LAMB2 LAMB3 LAMB4 LAMC1 LAMC2 LAMC3 LAMP1 LAMP2 LAMP3 LAMP5-AS1 LAMTOR1 LAMTOR2 LAMTOR3 LAMTOR4 LAMTOR5 LAMTOR5-AS1 LANCL1 LANCL2 LANCL3 LAP3 LAPTM4A
LAPTM4B LAPTM5 LARGE-AS1 LARGE1 LARGE1-AS1 LARGE2 LARP1 LARP1B LARP1BP1 LARP1BP2 LARP4 LARP4B LARP4B-DT LARP6 LARP7 LARS1 LARS2 LAS1L LASP1 LAT LAT2 LATS1 LATS2 LAX1 LAYN
LBH LBHD1 LBHD2 LBP LBR LBX1 LBX1-AS1 LBX2 LBX2-AS1 LCA5 LCA5L LCAT LCDR LCE1A LCE1D LCE1F LCE2A LCE3A LCE3D LCE3E LCEP4 LCIIAR LCK LCLAT1 LCMT1
LCMT1-AS1 LCMT2 LCN10 LCN12 LCN15 LCN2 LCN6 LCN8 LCN9 LCNL1 LCOR LCORL LCP1 LCP2 LCT LCT-AS1 LCTL LDAF1 LDAH LDB1 LDB2 LDB3 LDC1P LDHA LDHAL6A
LDHAL6B LDHB LDHBP1 LDHC LDHD LDLR LDLRAD1 LDLRAD2 LDLRAD3 LDLRAD4 LDLRAD4-AS1 LDLRAD4-AS3 LDLRAP1 LDOC1 LEAP2 LEF1 LEF1-AS1 LEFTY1 LEFTY2 LEFTY3P LEKR1 LEMD1 LEMD1-AS1 LEMD1-DT LEMD2
LEMD3 LENEP LENG1 LENG8 LENG8-AS1 LENG9 LEO1 LEP LEPR LEPROT LEPROTL1 LERFS LETM1 LETM1P1 LETM2 LETMD1 LETR1 LFNG LGALS1 LGALS12 LGALS13 LGALS2 LGALS3 LGALS3BP LGALS4
LGALS7 LGALS8 LGALS8-AS1 LGALS9 LGALS9B LGALS9C LGALSL LGI1 LGI2 LGI3 LGI4 LGMN LGR4 LGR4-AS1 LGR5 LGR6 LHB LHCGR LHFPL1 LHFPL2 LHFPL3 LHFPL3-AS1 LHFPL4 LHFPL5 LHFPL6
LHFPL7 LHPP LHX1 LHX1-DT LHX2 LHX2-AS1 LHX3 LHX4 LHX5 LHX6 LHX8 LHX9 LIAS LIAT1 LIF LIF-AS1 LIF-AS2 LIFR LIFR-AS1 LIG1 LIG3 LIG4 LILRA1 LILRA2 LILRA4
LILRA5 LILRA6 LILRB1 LILRB2 LILRB3 LILRB4 LILRB5 LILRP2 LIMA1 LIMCH1 LIMD1 LIMD2 LIME1 LIMK1 LIMK2 LIMS1 LIMS1-AS1 LIMS2 LIN28A LIN28B LIN28B-AS1 LIN37 LIN52 LIN54 LIN7A
LIN7B LIN7C LIN9 LINC-PINT LINC00028 LINC00051 LINC00114 LINC00160 LINC00161 LINC00163 LINC00165 LINC00173 LINC00174 LINC00189 LINC00200 LINC00229 LINC00237 LINC00240 LINC00242 LINC00243 LINC00244 LINC00261 LINC00269 LINC00272 LINC00283
LINC00293 LINC00294 LINC00297 LINC00301 LINC00303 LINC00304 LINC00308 LINC00316 LINC00317 LINC00323 LINC00326 LINC00327 LINC00334 LINC00336 LINC00339 LINC00343 LINC00345 LINC00347 LINC00351 LINC00354 LINC00355 LINC00365 LINC00385 LINC00391 LINC00397
LINC00424 LINC00426 LINC00442 LINC00445 LINC00452 LINC00454 LINC00457 LINC00458 LINC00460 LINC00463 LINC00466 LINC00467 LINC00471 LINC00472 LINC00473 LINC00477 LINC00479 LINC00484 LINC00485 LINC00486 LINC00487 LINC00488 LINC00504 LINC00506 LINC00513
LINC00523 LINC00528 LINC00536 LINC00538 LINC00539 LINC00540 LINC00543 LINC00547 LINC00552 LINC00554 LINC00559 LINC00560 LINC00567 LINC00574 LINC00578 LINC00589 LINC00592 LINC00601 LINC00602 LINC00604 LINC00605 LINC00606 LINC00607 LINC00612 LINC00616
LINC00619 LINC00620 LINC00628 LINC00629 LINC00632 LINC00636 LINC00639 LINC00640 LINC00642 LINC00645 LINC00652 LINC00654 LINC00656 LINC00658 LINC00659 LINC00661 LINC00662 LINC00664 LINC00665 LINC00667 LINC00668 LINC00676 LINC00680 LINC00682 LINC00685
LINC00687 LINC00689 LINC00690 LINC00703 LINC00706 LINC00707 LINC00708 LINC00709 LINC00836 LINC00838 LINC00839 LINC00846 LINC00847 LINC00850 LINC00851 LINC00852 LINC00853 LINC00856 LINC00857 LINC00861 LINC00862 LINC00863 LINC00867 LINC00868 LINC00869
LINC00870 LINC00871 LINC00877 LINC00879 LINC00881 LINC00885 LINC00886 LINC00892 LINC00896 LINC00898 LINC00901 LINC00904 LINC00908 LINC00910 LINC00917 LINC00921 LINC00926 LINC00929 LINC00933 LINC00937 LINC00939 LINC00940 LINC00941 LINC00942 LINC00943
LINC00945 LINC00954 LINC00957 LINC00958 LINC00960 LINC00964 LINC00968 LINC00972 LINC00973 LINC00974 LINC00989 LINC00993 LINC00996 LINC01003 LINC01010 LINC01011 LINC01012 LINC01013 LINC01015 LINC01016 LINC01018 LINC01020 LINC01029 LINC01031 LINC01036
LINC01038 LINC01043 LINC01044 LINC01053 LINC01056 LINC01072 LINC01074 LINC01087 LINC01089 LINC01091 LINC01093 LINC01097 LINC01098 LINC01101 LINC01103 LINC01104 LINC01107 LINC01115 LINC01116 LINC01117 LINC01121 LINC01124 LINC01126 LINC01128 LINC01132
LINC01133 LINC01134 LINC01139 LINC01140 LINC01143 LINC01144 LINC01145 LINC01148 LINC01149 LINC01152 LINC01159 LINC01162 LINC01163 LINC01168 LINC01169 LINC01176 LINC01191 LINC01192 LINC01194 LINC01198 LINC01201 LINC01204 LINC01205 LINC01206 LINC01210
LINC01215 LINC01224 LINC01227 LINC01229 LINC01231 LINC01233 LINC01234 LINC01235 LINC01250 LINC01251 LINC01252 LINC01254 LINC01255 LINC01257 LINC01258 LINC01260 LINC01262 LINC01264 LINC01266 LINC01270 LINC01271 LINC01273 LINC01275 LINC01276 LINC01278
LINC01280 LINC01285 LINC01287 LINC01291 LINC01293 LINC01298 LINC01300 LINC01303 LINC01304 LINC01305 LINC01310 LINC01315 LINC01318 LINC01322 LINC01332 LINC01333 LINC01336 LINC01337 LINC01339 LINC01342 LINC01343 LINC01347 LINC01348 LINC01350 LINC01352
LINC01353 LINC01354 LINC01356 LINC01359 LINC01360 LINC01363 LINC01366 LINC01370 LINC01376 LINC01381 LINC01391 LINC01395 LINC01398 LINC01399 LINC01404 LINC01409 LINC01410 LINC01411 LINC01413 LINC01414 LINC01426 LINC01431 LINC01433 LINC01435 LINC01436
LINC01443 LINC01445 LINC01448 LINC01451 LINC01460 LINC01465 LINC01467 LINC01471 LINC01482 LINC01483 LINC01484 LINC01485 LINC01487 LINC01494 LINC01495 LINC01497 LINC01499 LINC01500 LINC01501 LINC01502 LINC01503 LINC01504 LINC01506 LINC01508 LINC01511
LINC01513 LINC01518 LINC01520 LINC01523 LINC01524 LINC01531 LINC01535 LINC01537 LINC01538 LINC01547 LINC01549 LINC01550 LINC01551 LINC01553 LINC01554 LINC01558 LINC01559 LINC01562 LINC01563 LINC01565 LINC01569 LINC01572 LINC01574 LINC01581 LINC01582
LINC01585 LINC01586 LINC01591 LINC01592 LINC01593 LINC01600 LINC01602 LINC01605 LINC01606 LINC01607 LINC01609 LINC01612 LINC01613 LINC01614 LINC01619 LINC01623 LINC01625 LINC01629 LINC01635 LINC01637 LINC01638 LINC01639 LINC01643 LINC01647 LINC01654
LINC01656 LINC01664 LINC01668 LINC01671 LINC01679 LINC01684 LINC01686 LINC01687 LINC01692 LINC01694 LINC01695 LINC01703 LINC01704 LINC01707 LINC01711 LINC01724 LINC01726 LINC01730 LINC01732 LINC01736 LINC01738 LINC01739 LINC01743 LINC01748 LINC01750
LINC01751 LINC01757 LINC01758 LINC01770 LINC01775 LINC01776 LINC01777 LINC01778 LINC01779 LINC01780 LINC01781 LINC01783 LINC01785 LINC01788 LINC01790 LINC01800 LINC01809 LINC01812 LINC01815 LINC01816 LINC01818 LINC01819 LINC01824 LINC01826 LINC01829
LINC01830 LINC01833 LINC01840 LINC01843 LINC01844 LINC01847 LINC01849 LINC01851 LINC01852 LINC01856 LINC01864 LINC01872 LINC01873 LINC01885 LINC01888 LINC01890 LINC01893 LINC01895 LINC01898 LINC01902 LINC01903 LINC01907 LINC01913 LINC01914 LINC01915
LINC01922 LINC01923 LINC01925 LINC01926 LINC01929 LINC01931 LINC01932 LINC01940 LINC01943 LINC01944 LINC01946 LINC01947 LINC01950 LINC01954 LINC01956 LINC01960 LINC01962 LINC01963 LINC01964 LINC01968 LINC01970 LINC01972 LINC01973 LINC01978 LINC01979
LINC01985 LINC01987 LINC01989 LINC01990 LINC01992 LINC01993 LINC01998 LINC01999 LINC02002 LINC02008 LINC02011 LINC02014 LINC02015 LINC02016 LINC02018 LINC02022 LINC02024 LINC02026 LINC02028 LINC02029 LINC02035 LINC02037 LINC02043 LINC02048 LINC02052
LINC02054 LINC02055 LINC02056 LINC02057 LINC02066 LINC02067 LINC02068 LINC02069 LINC02074 LINC02078 LINC02090 LINC02093 LINC02096 LINC02097 LINC02098 LINC02099 LINC02102 LINC02104 LINC02111 LINC02112 LINC02118 LINC02120 LINC02122 LINC02125 LINC02130
LINC02135 LINC02139 LINC02140 LINC02153 LINC02154 LINC02159 LINC02160 LINC02166 LINC02167 LINC02168 LINC02171 LINC02172 LINC02174 LINC02175 LINC02179 LINC02181 LINC02193 LINC02199 LINC02202 LINC02204 LINC02205 LINC02210 LINC02210-CRHR1 LINC02212 LINC02213
LINC02218 LINC02223 LINC02226 LINC02236 LINC02239 LINC02240 LINC02241 LINC02243 LINC02245 LINC02248 LINC02249 LINC02250 LINC02251 LINC02253 LINC02259 LINC02260 LINC02263 LINC02268 LINC02269 LINC02273 LINC02274 LINC02280 LINC02281 LINC02282 LINC02284
LINC02285 LINC02288 LINC02289 LINC02292 LINC02293 LINC02307 LINC02314 LINC02317 LINC02321 LINC02323 LINC02324 LINC02328 LINC02331 LINC02343 LINC02346 LINC02348 LINC02349 LINC02351 LINC02352 LINC02356 LINC02358 LINC02361 LINC02363 LINC02366 LINC02367
LINC02371 LINC02372 LINC02377 LINC02383 LINC02386 LINC02387 LINC02388 LINC02391 LINC02392 LINC02395 LINC02396 LINC02404 LINC02406 LINC02408 LINC02418 LINC02420 LINC02423 LINC02425 LINC02432 LINC02433 LINC02434 LINC02453 LINC02454 LINC02458 LINC02470
LINC02475 LINC02476 LINC02481 LINC02482 LINC02487 LINC02498 LINC02504 LINC02506 LINC02517 LINC02518 LINC02519 LINC02521 LINC02524 LINC02525 LINC02530 LINC02532 LINC02539 LINC02540 LINC02550 LINC02552 LINC02554 LINC02569 LINC02571 LINC02572 LINC02577
LINC02579 LINC02583 LINC02590 LINC02593 LINC02594 LINC02596 LINC02608 LINC02609 LINC02610 LINC02611 LINC02613 LINC02614 LINC02615 LINC02623 LINC02633 LINC02642 LINC02643 LINC02644 LINC02653 LINC02658 LINC02659 LINC02665 LINC02669 LINC02674 LINC02681
LINC02682 LINC02683 LINC02684 LINC02685 LINC02688 LINC02691 LINC02693 LINC02706 LINC02709 LINC02716 LINC02722 LINC02723 LINC02724 LINC02727 LINC02728 LINC02729 LINC02730 LINC02731 LINC02733 LINC02734 LINC02737 LINC02739 LINC02742 LINC02746 LINC02747
LINC02749 LINC02752 LINC02753 LINC02757 LINC02761 LINC02762 LINC02763 LINC02764 LINC02766 LINC02772 LINC02774 LINC02777 LINC02783 LINC02791 LINC02798 LINC02800 LINC02809 LINC02815 LINC02817 LINC02818 LINC02824 LINC02831 LINC02833 LINC02839 LINC02840
LINC02841 LINC02843 LINC02844 LINC02845 LINC02846 LINC02848 LINC02851 LINC02853 LINC02863 LINC02868 LINC02870 LINC02872 LINC02873 LINC02875 LINC02880 LINC02882 LINC02889 LINC02891 LINC02897 LINC02898 LINC02899 LINC02900 LINC02901 LINC02907 LINC02908
LINC02912 LINC02915 LINC02931 LINC02936 LINC02941 LINC02944 LINC02945 LINC02947 LINC02949 LINC02953 LINC02955 LINC02957 LINC02958 LINC02961 LINC02963 LINC02965 LINC02971 LINC02980 LINC02981 LINC02982 LINC02983 LINC02985 LINC02987 LINC02991 LINC02995
LINC03002 LINC03007 LINC03008 LINC03009 LINC03011 LINC03013 LINC03014 LINC03015 LINC03017 LINC03019 LINC03020 LINC03021 LINC03022 LINC03023 LINC03025 LINC03033 LINC03034 LINC03040 LINC03042 LINC03046 LINC03050 LINC03051 LINC03052 LINC03053 LINC03057
LINC03062 LINC03064 LINC03065 LINC03066 LINC03078 LINC03082 LINC03084 LINC03095 LINC03099 LINC03100 LINC03107 LINC03122 LINC03123 LINC03125 LINC03126 LINC03133 LINC03140 LINC03143 LINC03146 LINC03199 LINC03224 LINC03227 LINC03234 LINC03235 LINGO1
LINGO1-AS1 LINGO1-AS2 LINGO1-AS3 LINGO2 LINS1 LIPA LIPC LIPE LIPG LIPH LIPM LIPT1 LIPT2 LIPT2-AS1 LITAF LITATS1 LIX1 LIX1L LIX1L-AS1 LKAAEAR1 LL0XNC01-250H12.3 LL22NC01-81G9.3 LLGL1 LLGL2 LLPH
LLPH-DT LLPHP1 LMAN1 LMAN1L LMAN2 LMAN2L LMBR1 LMBR1L LMBRD1 LMBRD2 LMCD1 LMF1 LMF1-AS1 LMF2 LMLN LMNA LMNB1 LMNB1-DT LMNB2 LMNTD1 LMNTD2 LMNTD2-AS1 LMO1 LMO2 LMO3
LMO4 LMO7 LMO7-AS1 LMOD1 LMOD3 LMTK1 LMTK2 LMTK3 LMX1A LMX1B LMX1B-DT LNC-LBCS LNC-RHL1 LNCATV LNCEGFL7OS LNCMB1 LNCOC1 LNCOG LNCPOIR LNCSRLR LNCTAM34A LNP1 LNPEP LNPK LNX1
LNX1-AS1 LNX1-AS2 LNX2 LOC100128059 LOC100128093 LOC100128334 LOC100128362 LOC100128610 LOC100128655 LOC100128770 LOC100128833 LOC100128906 LOC100128993 LOC100129078 LOC100129144 LOC100129215 LOC100129276 LOC100129344 LOC100129422 LOC100129434 LOC100129573 LOC100129616 LOC100129774 LOC100129844 LOC100129847
LOC100129923 LOC100130177 LOC100130268 LOC100130357 LOC100130548 LOC100130587 LOC100130602 LOC100130612 LOC100130714 LOC100131041 LOC100131465 LOC100131496 LOC100132172 LOC100132280 LOC100132834 LOC100133225 LOC100133252 LOC100133316 LOC100271832 LOC100286997 LOC100287014 LOC100287243 LOC100287290 LOC100287498 LOC100287808
LOC100288001 LOC100288073 LOC100288097 LOC100288123 LOC100288172 LOC100288208 LOC100288484 LOC100288590 LOC100288637 LOC100288853 LOC100289206 LOC100289230 LOC100289416 LOC100289479 LOC100289518 LOC100310782 LOC100418723 LOC100418888 LOC100418961 LOC100419016 LOC100419046 LOC100419293 LOC100419318 LOC100419503 LOC100419572
LOC100419624 LOC100419741 LOC100419755 LOC100419762 LOC100419830 LOC100419861 LOC100419928 LOC100419977 LOC100420057 LOC100420066 LOC100420116 LOC100420119 LOC100420127 LOC100420247 LOC100420385 LOC100420386 LOC100420423 LOC100420514 LOC100420540 LOC100420658 LOC100420683 LOC100420800 LOC100420803 LOC100420880 LOC100420966
LOC100420981 LOC100421093 LOC100421116 LOC100421173 LOC100421257 LOC100421259 LOC100421330 LOC100421336 LOC100421347 LOC100421386 LOC100421527 LOC100421622 LOC100421646 LOC100421658 LOC100421751 LOC100421985 LOC100422013 LOC100422267 LOC100422300 LOC100422398 LOC100422399 LOC100422418 LOC100422497 LOC100422513 LOC100422519
LOC100422526 LOC100422528 LOC100422549 LOC100422638 LOC100505774 LOC100505942 LOC100505985 LOC100506235 LOC100506271 LOC100506274 LOC100506405 LOC100506444 LOC100506474 LOC100506869 LOC100507053 LOC100507250 LOC100507336 LOC100507384 LOC100507562 LOC100533653 LOC100533679 LOC100533727 LOC100533787 LOC100533852 LOC100652758
LOC100652967 LOC100859919 LOC100996437 LOC100996660 LOC100996696 LOC101060000 LOC101926907 LOC101926908 LOC101926948 LOC101926956 LOC101926964 LOC101927018 LOC101927020 LOC101927093 LOC101927164 LOC101927237 LOC101927253 LOC101927259 LOC101927344 LOC101927413 LOC101927468 LOC101927495 LOC101927511 LOC101927572 LOC101927588
LOC101927605 LOC101927608 LOC101927609 LOC101927661 LOC101927687 LOC101927702 LOC101927708 LOC101927727 LOC101927769 LOC101927793 LOC101927822 LOC101927839 LOC101927847 LOC101927879 LOC101927896 LOC101927993 LOC101928008 LOC101928014 LOC101928053 LOC101928087 LOC101928107 LOC101928188 LOC101928266 LOC101928295 LOC101928335
LOC101928389 LOC101928401 LOC101928417 LOC101928446 LOC101928450 LOC101928499 LOC101928525 LOC101928532 LOC101928557 LOC101928596 LOC101928618 LOC101928628 LOC101928733 LOC101928782 LOC101928796 LOC101928881 LOC101928893 LOC101928894 LOC101928924 LOC101928965 LOC101928994 LOC101929021 LOC101929073 LOC101929130 LOC101929269

Factor: ERG (ETS transcription factor ERG)
